Phenotype: abnormal susceptibility to weight gain
Species: Mus musculus
Database: Mouse Genome Informatics, Mammalian Phenotype annotations of single-gene genotypes
Description: anomaly in body weight over time when compared to the average increase in weight on the same diet, with equal energy (calorie) intake
Identifier: MP:0011117
Parent terms: is a abnormal body weight
Child terms with annotated genes: increased susceptibility to weight gain (134); decreased susceptibility to weight gain (181)
Further genes annotated only to more specific terms: 304

Genes whose perturbation gives this phenotype (3):
- Tusc2 (tumor suppressor 2, mitochondrial calcium regulator): Tusc2<tm1Avi>/Tusc2<tm1Avi> PMID:28351997
- Slc13a5 (solute carrier family 13 (sodium-dependent citrate transporter), member 5): Slc13a5<tm1.2Helf>/Slc13a5<tm1.2Helf> PMID:21803289
- Terf2ip (telomeric repeat binding factor 2, interacting protein): Terf2ip<tm1.2Tdl>/Terf2ip<tm1.2Tdl> PMID:23791522
